# LMNB2

Organism: Homo sapiens
Source: Harmonizome dataset Pathway Commons Protein-Protein Interactions
Set type: interacting protein
Association: protein-protein associations from low-throughput or high-throughput protein-protein interaction data
Measurement: association by data aggregation

lamin B2. This gene encodes a B type nuclear lamin. The nuclear lamina consists of a two-dimensional matrix of proteins located next to the inner nuclear membrane. The lamin family of proteins make up the matrix and are highly conserved in evolution. During mitosis, the lamina matrix is reversibly disassembled as the lamin proteins are phosphorylated. Lamin proteins are thought to be involved in nuclear stability, chromatin structure and gene expression. Vertebrate lamins consist of two types, A and B. Mutations in this gene are associated with acquired partial lipodystrophy. [provided by RefSeq, May 2012] (NCBI Entrez Gene Database, 84823)

Genes (104):
- DDX21 (DExD-box helicase 21)
- DYRK1B (dual specificity tyrosine phosphorylation regulated kinase 1B)
- DTX3L (deltex E3 ubiquitin ligase 3L)
- PPP1R12A (protein phosphatase 1 regulatory subunit 12A)
- LARP7 (La ribonucleoprotein 7, transcriptional regulator)
- MYBBP1A (MYB binding protein 1a)
- WDR43 (WD repeat domain 43)
- ZC3H18 (zinc finger CCCH-type containing 18)
- ST6GAL2 (ST6 beta-galactoside alpha-2,6-sialyltransferase 2)
- RBM39 (RNA binding motif protein 39)
- NOP2 (NOP2 nucleolar protein)
- TTC7A (tetratricopeptide repeat domain 7A)
- GFPT1 (glutamine--fructose-6-phosphate transaminase 1)
- ARHGEF7 (Rho guanine nucleotide exchange factor 7)
- PKP2 (plakophilin 2)
- ELAVL1 (ELAV like RNA binding protein 1)
- NOP56 (NOP56 ribonucleoprotein)
- TMPO (thymopoietin)
- PRKDC (protein kinase, DNA-activated, catalytic subunit)
- MSH6 (mutS homolog 6)
- RBM14 (RNA binding motif protein 14)
- UBC (ubiquitin C)
- CTTN (cortactin)
- HACD3 (3-hydroxyacyl-CoA dehydratase 3)
- SIRT7 (sirtuin 7)
- BUD13 (BUD13 spliceosome associated protein)
- ZNF185 (zinc finger protein 185 with LIM domain)
- CASP2 (caspase 2)
- PLEC (plectin)
- CTNNA1 (catenin alpha 1)
- CDK2 (cyclin dependent kinase 2)
- LIMA1 (LIM domain and actin binding 1)
- NUP88 (nucleoporin 88)
- LSR (lipolysis stimulated lipoprotein receptor)
- MCM4 (minichromosome maintenance complex component 4)
- ADD3 (adducin 3)
- DDX3X (DEAD-box helicase 3 X-linked)
- ALG3 (ALG3 alpha-1,3- mannosyltransferase)
- ILF3 (interleukin enhancer binding factor 3)
- MIOS (meiosis regulator for oocyte development)
- LZTS2 (leucine zipper tumor suppressor 2)
- MCM6 (minichromosome maintenance complex component 6)
- UBD (ubiquitin like modifier D)
- RGS7 (regulator of G protein signaling 7)
- HSP90AB1 (heat shock protein 90 alpha family class B member 1)
- STT3B (STT3 oligosaccharyltransferase complex catalytic subunit B)
- CASP3 (caspase 3)
- ABLIM3 (actin binding LIM protein family member 3)
- CTNNB1 (catenin beta 1)
- VCP (valosin containing protein)
- EED (embryonic ectoderm development)
- JUP (junction plakoglobin)
- LMNA (lamin A/C)
- CTNND1 (catenin delta 1)
- XRN2 (5'-3' exoribonuclease 2)
- UTP18 (UTP18 small subunit processome component)
- RSL1D1 (ribosomal L1 domain containing 1)
- GPRASP2 (G protein-coupled receptor associated sorting protein 2)
- DDX51 (DEAD-box helicase 51)
- MYO1C (myosin IC)
- IQSEC1 (IQ motif and Sec7 domain ArfGEF 1)
- SUZ12 (SUZ12 polycomb repressive complex 2 subunit)
- PRKCD (protein kinase C delta)
- SMC1A (structural maintenance of chromosomes 1A)
- ARHGEF6 (Rac/Cdc42 guanine nucleotide exchange factor 6)
- DDX5 (DEAD-box helicase 5)
- MCM7 (minichromosome maintenance complex component 7)
- CASP6 (caspase 6)
- RSRC2 (arginine and serine rich coiled-coil 2)
- PPAN (peter pan homolog)
- LAD1 (ladinin 1)
- EXOSC9 (exosome component 9)
- USP39 (ubiquitin specific peptidase 39)
- SDAD1 (SDA1 domain containing 1)
- AHNAK (AHNAK nucleoprotein)
- JCAD (junctional cadherin 5 associated)
- LMNB1 (lamin B1)
- SVIL (supervillin)
- SNTB2 (syntrophin beta 2)
- GTF3C2 (general transcription factor IIIC subunit 2)
- THRAP3 (thyroid hormone receptor associated protein 3)
- EMD (emerin)
- SIPA1L1 (signal induced proliferation associated 1 like 1)
- MCM2 (minichromosome maintenance complex component 2)
- FIP1L1 (factor interacting with PAPOLA and CPSF1)
- YY1 (YY1 transcription factor)
- CAMK2G (calcium/calmodulin dependent protein kinase II gamma)
- PARP1 (poly(ADP-ribose) polymerase 1)
- PKP3 (plakophilin 3)
- CILK1 (ciliogenesis associated kinase 1)
- TOP2A (DNA topoisomerase II alpha)
- BANF1 (barrier to autointegration nuclear assembly factor 1)
- MARVELD2 (MARVEL domain containing 2)
- SMC4 (structural maintenance of chromosomes 4)
- HSP90AA1 (heat shock protein 90 alpha family class A member 1)
- PRPF3 (pre-mRNA processing factor 3)
- BCLAF1 (BCL2 associated transcription factor 1)
- LRRK2 (leucine rich repeat kinase 2)
- PAN2 (poly(A) specific ribonuclease subunit PAN2)
- RNF2 (ring finger protein 2)
- MATR3 (matrin 3)
- SNW1 (SNW domain containing 1)
- LYN (LYN proto-oncogene, Src family tyrosine kinase)
- DKC1 (dyskerin pseudouridine synthase 1)

Link: http://www.ncbi.nlm.nih.gov/gene/84823
